# vascular associated smooth muscle cell development

Organism: Homo sapiens
Source: Harmonizome dataset GO Biological Process Annotations 2023
Set type: biological process
Association: gene-biological process associations from curated gene annotations
Measurement: association by literature curation

The process aimed at the progression of a vascular smooth muscle cell over time, from initial commitment of the cell to a specific fate, to the fully functional differentiated cell. A vascular smooth muscle cell is a non-striated, elongated, spindle-shaped cell found lining the blood vessels. (Gene Ontology, GO_0097084)

Genes (7):
EFEMP2, ENG, HES1, HEY2, NOTCH1, RAMP2, VEGFA

Link: http://amigo.geneontology.org/amigo/term/GO_0097084
